Gene list: Cavernous lymphangioma
Species: Homo sapiens
Database: Enrichr library Rare Diseases AutoRIF Gene Lists
Set type: genes associated with a disease
Resource: https://amp.pharm.mssm.edu/geneshot/

Genes (185):
ABO ABR ACTA2 ADA ADM ADO AFP AGA AIDA AMT ANG APC APP ARC ASL BAD BAX BCR BLM BOK BOLL C2 C3 C6 C7
CALB2 CAST CBLIF CCBE1 CCL2 CCR10 CD14 CD34 CD4 CD44 CD5 CD68 CD79A CD79B CD9 CDA CEACAM5 CFP CHAD CHAT CHIA CLC COIL CPM CRP
CX3CL1 DBP DKK2 ECD EDA EGFR ENTPD1 ESD EVC F11R F2 FABP4 FAT4 FES FH FIP1L1 FLT1 FLT4 FOS FOXC2 FOXN1 FZD3 FZD5 GAL GAN
GFAP GK GLA GRP HLA-A HP ICAM1 IDE IHH IL17C INHA INS ITCH JUND KDR KIN KIT KL KRT5 KY LAT LGALS3BP LTA LUM LYVE1
MAG MAK MAL MALL MAP2K1 MAP2K2 MARCO MARS1 MCC MIB1 MIP MKI67 MOK MOS MSC MSN MTOR MVD MYC NEB NF1 NFATC1 NIN NMS NODAL
OSCAR PCNA PDGFB PDGFRB PDPN PIK3CA PIP PKD2 PKHD1 POLE POLL POMC POR PRKN PROM1 PROX1 PTER PTPN11 PTS RAN RB1 REN RHO RIOX2 ROR1
ROR2 RYK SACS SCD SCT SDHB SDHD SLC2A1 SMS SOX18 SPARC SRC SRI SRM SRY STAT1 STS SYK TAB1 TAT TGFB1 THBS1 TLR2 TNF TNN
TSC1 VEGFA VEGFC VEGFD VHL VIP VWF WNT5A WT1 WTAP
